# Posttranslational regulation of adherens junction stability and dissassembly

Organism: Rattus norvegicus
Source: NCI-Nature Pathway Interaction Database, Enrichment Map gene sets
Note: members projected from human orthologs

Genes (46):
Abl1 Adam10 Arf6 Bdnf Cables1 Casp3 Cbll1 Cdh1 Cdh2 Crebbp Ctnna1 Ctnnb1 Ctnnd1 Dnm2 Dsp Egf Egfr Fyn Gdnf Gfra1 Gna12 Gna13 Hgs Hras Igf1r
Igf2 Iqgap1 Jup Met Mmp3 Mmp7 Nme1 Ntrk2 Ptpn1 Ptpn6 Rab5a Rab7a Rac1 Ret Rin2 Robo1 Slit1 Snx1 Src Tiam1 Zbtb33
